# NNMT

Organism: Homo sapiens
Source: miEAA, miRTarBase mature

microRNAs (10):
hsa-miR-124-3p, hsa-miR-1304-5p, hsa-miR-3614-5p, hsa-miR-377-5p, hsa-miR-4433a-3p, hsa-miR-4768-3p, hsa-miR-6086, hsa-miR-6500-3p, hsa-miR-6765-5p, hsa-miR-98-5p
